GO term: Golgi stack
Species: Xenopus laevis
Database: Gene Ontology annotations
Description: The set of thin, flattened membrane-bounded compartments, called cisternae, that form the central portion of the Golgi complex. The stack usually comprises cis, medial, and trans cisternae; the cis- and trans-Golgi networks are not considered part of the stack.
Identifier: GO:0005795
Synonyms: Golgi cisternae
Parent terms: is a Golgi apparatus subcompartment
Child terms with annotated genes: Golgi cisterna (85)
Aspect: cellular component
Evidence codes: IEA electronic annotation; ISS sequence or structural similarity

Genes annotated directly (1):
- zfyve1.S (zinc finger FYVE-type containing 1 S homeolog): located in, ISS

Genes annotated directly: located in, IEA (18):
- nsfl1c.S (NSFL1 (p97) cofactor (p47) S homeolog)
- zfyve1.L (zinc finger FYVE-type containing 1 L homeolog)
- mgat2.S (mannosyl (alpha-1,6-)-glycoprotein beta-1,2-N-acetylglucosaminyltransferase S homeolog)
- mgat2l.L (alpha-1,6-mannosyl-glycoprotein 2-beta-N-acetylglucosaminyltransferase like L homeolog)
- marchf4.S (membrane associated ring-CH-type finger 4 S homeolog)
- sulf2.S (sulfatase 2 S homeolog)
- vcpip1.L (valosin containing protein (p97)/p47 complex interacting protein 1 L homeolog)
- dnmbp.L (dynamin binding protein L homeolog)
- dnmbp.S (dynamin binding protein S homeolog)
- marchf9.L (membrane associated ring-CH-type finger 9 L homeolog)
- vcpip1.S (valosin containing protein (p97)/p47 complex interacting protein 1 S homeolog)
- mgat2.L (mannosyl (alpha-1,6-)-glycoprotein beta-1,2-N-acetylglucosaminyltransferase L homeolog)
- nsfl1c.L (NSFL1 (p97) cofactor (p47) L homeolog)
- sulf2.L (sulfatase 2 L homeolog)
- clip3.S (CAP-Gly domain containing linker protein 3 S homeolog)
- marchf9.S (membrane associated ring-CH-type finger 9 S homeolog)
- sulf1.S (sulfatase 1 S homeolog)
- sulf1.L (sulfatase 1 L homeolog)

Further genes annotated to more specific terms (85):
- atp2c1.L (ATPase, Ca++ transporting, type 2C, member 1 L homeolog)
- atp2c1.S (ATPase, Ca++ transporting, type 2C, member 1 S homeolog)
- b3galt6.L (Beta-1,3-galactosyltransferase 6 L homeolog)
- b3galt6.S (Beta-1,3-galactosyltransferase 6 S homeolog)
- b4galnt3.L (beta-1,4-N-acetyl-galactosaminyl transferase 3 L homeolog)
- b4galnt3.S (beta-1,4-N-acetyl-galactosaminyl transferase 3 S homeolog)
- b4galnt4.L (beta-1,4-N-acetyl-galactosaminyl transferase 4 L homeolog)
- b4galnt4.S (beta-1,4-N-acetyl-galactosaminyl transferase 4 S homeolog)
- b4galt1.L (UDP-Gal:betaGlcNAc beta 1,4- galactosyltransferase, polypeptide 1, gene 1 L homeolog)
- b4galt1.S (UDP-Gal:betaGlcNAc beta 1,4- galactosyltransferase, polypeptide 1, gene 1 S homeolog)
- b4galt1l.L (beta-1,4-galactosyltransferase 1-like L homeolog)
- b4galt2.L (UDP-Gal:betaGlcNAc beta 1,4- galactosyltransferase, polypeptide 2 L homeolog)
- b4galt2.S (UDP-Gal:betaGlcNAc beta 1,4- galactosyltransferase, polypeptide 2 S homeolog)
- b4galt3.L (beta-1,4-galactosyltransferase 3 L homeolog)
- b4galt3.S (beta-1,4-galactosyltransferase 3 S homeolog)
- b4galt3l1.L (beta-1,4-galactosyltransferase 3-like 1 L homeolog)
- b4galt3l1.S (beta-1,4-galactosyltransferase 3-like 1 S homeolog)
- b4galt3l2.L (UDP-Gal:betaGlcNAc beta 1,4- galactosyltransferase, polypeptide 3 like 2 L homeolog)
- b4galt3l2.S (UDP-Gal:betaGlcNAc beta 1,4- galactosyltransferase, polypeptide 3 like 2S homeolog)
- b4galt4.L (UDP-Gal:betaGlcNAc beta 1,4- galactosyltransferase, polypeptide 4 L homeolog)
- b4galt4.S (UDP-Gal:betaGlcNAc beta 1,4- galactosyltransferase, polypeptide 4 S homeolog)
- b4galt5.L (UDP-Gal:betaGlcNAc beta 1,4- galactosyltransferase, polypeptide 5 L homeolog)
- b4galt5.S (UDP-Gal:betaGlcNAc beta 1,4- galactosyltransferase, polypeptide 5 S homeolog)
- b4galt6.L (UDP-Gal:betaGlcNAc beta 1,4- galactosyltransferase, polypeptide 6 L homeolog)
- b4galt6.S (UDP-Gal:betaGlcNAc beta 1,4- galactosyltransferase, polypeptide 6 S homeolog)
- b4galt7.L (xylosylprotein beta 1,4-galactosyltransferase, polypeptide 7 L homeolog)
- b4galt7.S (xylosylprotein beta 1,4-galactosyltransferase, polypeptide 7 S homeolog)
- chpf.L (chondroitin polymerizing factor L homeolog)
- chpf.S (chondroitin polymerizing factor S homeolog)
- chpf2.S (chondroitin polymerizing factor 2 S homeolog)
- chsy1.L (chondroitin sulfate synthase 1 L homeolog)
- chsy1.S (chondroitin sulfate synthase 1 S homeolog)
- csgalnact1.L (chondroitin sulfate N-acetylgalactosaminyltransferase 1 L homeolog)
- csgalnact1.S (chondroitin sulfate N-acetylgalactosaminyltransferase 1 S homeolog)
- csgalnact2.L (chondroitin sulfate N-acetylgalactosaminyltransferase 2 L homeolog)
- fut1.L (fucosyltransferase 1 (H blood group) L homeolog)
- fut1.S (fucosyltransferase 1 (H blood group) S homeolog)
- fut2.L (fucosyltransferase 2 (H blood group) L homeolog)
- fut2.S (fucosyltransferase 2 (H blood group) S homeolog)
- fut3.L (fucosyltransferase 3 (Lewis blood group) L homeolog)
- fut4.S (fucosyltransferase 4 S homeolog)
- fut5.S (fucosyltransferase 5 S homeolog)
- fut6.2.L (fucosyltransferase 6 gene 2 L homeolog)
- fut6.S (fucosyltransferase 6 S homeolog)
- fut7.L (fucosyltransferase 7 (alpha (1,3) fucosyltransferase) L homeolog)
- fut8.L (fucosyltransferase 8 (alpha (1,6) fucosyltransferase) L homeolog)
- fut8.S (fucosyltransferase 8 (alpha (1,6) fucosyltransferase) S homeolog)
- fut9.L (fucosyltransferase 9 (alpha (1,3) fucosyltransferase) L homeolog)
- fut9.S (fucosyltransferase 9 (alpha (1,3) fucosyltransferase) S homeolog)
- galnt1.S (polypeptide N-acetylgalactosaminyltransferase 1 S homeolog)
- galnt2.S (polypeptide N-acetylgalactosaminyltransferase 2 S homeolog)
- golph3.L (golgi phosphoprotein 3 (coat-protein) L homeolog)
- golph3.S (golgi phosphoprotein 3 (coat-protein) S homeolog)
- golph3l.L (golgi phosphoprotein 3-like L homeolog)
- golph3l.S (golgi phosphoprotein 3-like S homeolog)
- hace1.L (HECT domain and ankyrin repeat containing E3 ubiquitin protein ligase 1 L homeolog)
- mob4.L (MOB family member 4, phocein L homeolog)
- mob4.S (MOB family member 4, phocein S homeolog)
- nsg1.L (neuronal vesicle trafficking associated 1 L homeolog)
- nsg1.S (neuronal vesicle trafficking associated 1 S homeolog)
- psenen.L (presenilin enhancer, gamma-secretase subunit L homeolog)
- psenen.S (presenilin enhancer, gamma-secretase subunit S homeolog)
- sar1a.L (secretion associated, Ras related GTPase 1A L homeolog)
- sar1a.S (secretion associated, Ras related GTPase 1A S homeolog)
- sar1b.L (secretion associated, Ras related GTPase 1B L homeolog)
- scfd1.L (sec1 family domain containing 1 L homeolog)
- slc30a5.L (solute carrier family 30 (zinc transporter), member 5 L homeolog)
- slc30a5.S (solute carrier family 30 (zinc transporter), member 5 S homeolog)
- slc30a7.L (solute carrier family 30 (zinc transporter), member 7 L homeolog)
- slc30a7.S (solute carrier family 30 (zinc transporter), member 7 S homeolog)
- sort1.S (sortilin 1 S homeolog)
- st3gal1.L (ST3 beta-galactoside alpha-2,3-sialyltransferase 1 L homeolog)
- st3gal1.S (ST3 beta-galactoside alpha-2,3-sialyltransferase 1 S homeolog)
- st3gal2.L (ST3 beta-galactoside alpha-2,3-sialyltransferase 2 gene 1 L homeolog)
- st3gal2.S (ST3 beta-galactoside alpha-2,3-sialyltransferase 2 gene 1 S homeolog)
- st3gal3.S (ST3 beta-galactoside alpha-2,3-sialyltransferase 3 S homeolog)
- st3gal4.L (ST3 beta-galactoside alpha-2,3-sialyltransferase 4 L homeolog)
- st3gal8.L (ST3 beta-galactoside alpha-2,3-sialyltransferase 8 L homeolog)
- st3gal8.S (ST3 beta-galactoside alpha-2,3-sialyltransferase 8 S homeolog)
- st6gal1.L (ST6 beta-galactosamide alpha-2,6-sialyltranferase 1 L homeolog)
- st6gal1.S (ST6 beta-galactosamide alpha-2,6-sialyltranferase 1 S homeolog)
- st6gal2.L (ST6 beta-galactosamide alpha-2,6-sialyltranferase 2 L homeolog)
- st6gal2.S (ST6 beta-galactosamide alpha-2,6-sialyltranferase 2 S homeolog)
- uxs1.L (UDP-glucuronate decarboxylase 1 L homeolog)
- uxs1.S (UDP-glucuronate decarboxylase 1 S homeolog)
